Gastric Gastrointestinal Stromal Tumor
Homo sapiens, Enrichr library DisGeNET

Set type: genes associated with a disease
Resource: https://www.disgenet.org

Genes (13):
- ANO1 (anoctamin 1)
- CCKBR (cholecystokinin B receptor)
- DPP4 (dipeptidyl peptidase 4)
- GJA1 (gap junction protein alpha 1)
- IGF1R (insulin like growth factor 1 receptor)
- KIT (KIT proto-oncogene, receptor tyrosine kinase)
- NCOR1 (nuclear receptor corepressor 1)
- PDCD2 (programmed cell death 2)
- PDGFRA (platelet derived growth factor receptor alpha)
- PROM1 (prominin 1)
- SDHB (succinate dehydrogenase complex iron sulfur subunit B)
- TP53 (tumor protein p53)
- VCAN (versican)
